Disease: familial temporal lobe epilepsy 5
Species: Danio rerio
Database: Alliance of Genome Resources disease annotations
Description: A temporal lobe epilepsy that has material basis in heterozygous mutation in the CPA6 gene on chromosome 8q13.
Identifier: DOID:0060752
Synonyms: ETL5
Parent terms: is a autosomal dominant disease; is a autosomal recessive disease; is a temporal lobe epilepsy
Evidence codes: IEA electronic annotation

Associated genes (1):
- cpa6 (carboxypeptidase A6): implicated via orthology, IEA based on CPA6 (Hsa)
